dihydrofolic acid binding
Mus musculus, Gene Ontology annotations

Binding to dihydrofolic acid, a folic acid in which the bicyclic pteridine structure is in the dihydro, partially reduced form; they are intermediates in folate metabolism and are reduced to their tetrahydro, reduced forms.

Identifier: GO:0051871
Parent terms: is a carboxylic acid binding; is a modified amino acid binding; is a heterocyclic compound binding
Aspect: molecular function
Evidence codes: ISO sequence orthology

Genes annotated directly (1):
- Dhfr (dihydrofolate reductase): enables, ISO
